Signature: BoneMarrow_Magrangeas03_20genes
Species: Homo sapiens
Database: GeneSigDB
Description: Table 2.Statistically different genes between Ig?-MM and Ig?-MM * Genes known to be involved in bone remodeling.
Tissue: Bone Marrow
Study organism: Human
Platform: Custom cDNA Array
Source paper: PMID 12623842, Table21

Genes (66):
- ABCD4 (ATP binding cassette subfamily D member 4)
- ALG8 (ALG8 alpha-1,3-glucosyltransferase)
- ANKS1A (ankyrin repeat and sterile alpha motif domain containing 1A)
- AXL (AXL receptor tyrosine kinase)
- BMP2 (bone morphogenetic protein 2)
- BPHL (biphenyl hydrolase like)
- CCL3 (C-C motif chemokine ligand 3)
- CD46 (CD46 molecule)
- CDC42EP3 (CDC42 effector protein 3)
- CDK1 (cyclin dependent kinase 1)
- CDSN (corneodesmosin)
- CSNK2A2 (casein kinase 2 alpha 2)
- CTNNB1 (catenin beta 1)
- CTSB (cathepsin B)
- CUL4A (cullin 4A)
- CYB5A (cytochrome b5 type A)
- DDR1 (discoidin domain receptor tyrosine kinase 1)
- DSG1 (desmoglein 1)
- DUSP1 (dual specificity phosphatase 1)
- EDN3 (endothelin 3)
- EIF4A3 (eukaryotic translation initiation factor 4A3)
- ELAVL4 (ELAV like RNA binding protein 4)
- EXT1 (exostosin glycosyltransferase 1)
- FGR (FGR proto-oncogene, Src family tyrosine kinase)
- FMO5 (flavin containing dimethylaniline monoxygenase 5)
- GAS2 (growth arrest specific 2)
- GAS2L1 (growth arrest specific 2 like 1)
- GSTM5 (glutathione S-transferase mu 5)
- HSD17B2 (hydroxysteroid 17-beta dehydrogenase 2)
- HYAL1 (hyaluronidase 1)
- IGKC (immunoglobulin kappa constant)
- LAMB3 (laminin subunit beta 3)
- LMNA (lamin A/C)
- LTA (lymphotoxin alpha)
- LTBP4 (latent transforming growth factor beta binding protein 4)
- MMP12 (matrix metallopeptidase 12)
- MXI1 (MAX interactor 1, dimerization protein)
- MYB (MYB proto-oncogene, transcription factor)
- NECTIN2 (nectin cell adhesion molecule 2)
- NFE2L3 (NFE2 like bZIP transcription factor 3)
- NFIX (nuclear factor I X)
- NFKB1 (nuclear factor kappa B subunit 1)
- NR2C1 (nuclear receptor subfamily 2 group C member 1)
- PBX1 (PBX homeobox 1)
- PLXNB3 (plexin B3)
- PNPLA6 (patatin like domain 6, lysophospholipase)
- PRKCI (protein kinase C iota)
- PRKD2 (protein kinase D2)
- RB1 (RB transcriptional corepressor 1)
- RBL2 (RB transcriptional corepressor like 2)
- RECQL5 (RecQ like helicase 5)
- RHOG (ras homolog family member G)
- RPL4 (ribosomal protein L4)
- SAMHD1 (SAM and HD domain containing deoxynucleoside triphosphate triphosphohydrolase 1)
- SCN1B (sodium voltage-gated channel beta subunit 1)
- SH3GL2 (SH3 domain containing GRB2 like 2, endophilin A1)
- SIAH2 (siah E3 ubiquitin protein ligase 2)
- SLC44A1 (solute carrier family 44 member 1)
- SMARCA1 (SNF2 related chromatin remodeling ATPase 1)
- TGFB3 (transforming growth factor beta 3)
- TJP2 (tight junction protein 2)
- TNK2 (tyrosine kinase non receptor 2)
- UBE3A (ubiquitin protein ligase E3A)
- UBE4A (ubiquitination factor E4A)
- ZMYM2 (zinc finger MYM-type containing 2)
- ZNF331 (zinc finger protein 331)
